GO term: CAAX-box protein maturation
Species: Macaca mulatta
Database: Gene Ontology annotations
Description: A series of specific posttranslational modifications to the CAAX box region of CAAX box proteins. CAAX box proteins are eukaryotic proteins that contain a CAAX motif where the C is a cysteine, the two A residues are aliphatic amino acids and the X can be one of several amino acids. The CAAX-box proteins undergo three sequential, enzymatic, post-translational modifications essential to their targeting: First, the proteins are prenylated by one of two prenyltransferases called farnesyltransferase and geranylgeranyltransferase-I. Prenylation results in the covalent attachment of either farnesyl or geranylgeranyl isoprenoid groups to the cysteine in the CAAX box motif. Prenylation is followed by proteolytic removal of the last three amino acids of the protein (AAX). Finally, the newly exposed carboxylate group of the isoprenylcysteine is methylated by an ER-associated prenyl-dependent carboxylmethyltransferase.
Identifier: GO:0080120
Parent terms: is a protein maturation
Child terms with annotated genes: CAAX-box protein processing (2)
Aspect: biological process
Evidence codes: IEA electronic annotation

Genes annotated directly (3):
- RAP1GDS1 (Rap1 GTPase-GDP dissociation stimulator 1): involved in, IEA
- RCE1 (Ras converting CAAX endopeptidase 1): involved in, IEA
- PGGT1B (protein geranylgeranyltransferase type I subunit beta): involved in, IEA

Further genes annotated to more specific terms (1):
ZMPSTE24
